Organism: Saccharomyces cerevisiae
Source: YeastCyc, ConsensusPathDB

Genes (5):
TRP3 TRP4 TRP2 TRP1 TRP5

Pathway: tryptophan biosynthesis
